Organism: Homo sapiens
Source: Enrichr library GWAS Catalog 2025
Set type: genes mapped to variants associated with a trait
Resource: https://www.ebi.ac.uk/gwas

Genes (11):
MTNR1B IRX2 RBMS3 RARB IRX4 CD300E KCTD15 FAT3 CHST8 NHERF1 TRAF3IP2

Gene list: DENTAL CARIES (DECAYED AND FILLED DECIDUOUS TOOTH SURFACES)
